Gene set: TG(18:3(6Z,9Z,12Z)/22:1(13Z)/18:4(6Z,9Z,12Z,15Z))
Species: Homo sapiens
Database: Harmonizome dataset HMDB Metabolites of Enzymes
Link: http://www.hmdb.ca/metabolites/HMDB53035
Set type: metabolite
Association: protein-metabolite associations by manual literature curation
Measurement: association by literature curation

Genes (34):
- APOA1 (apolipoprotein A1)
- APOA4 (apolipoprotein A4)
- APOA5 (apolipoprotein A5)
- APOB (apolipoprotein B)
- APOC3 (apolipoprotein C3)
- APOE (apolipoprotein E)
- CD36 (CD36 molecule (CD36 blood group))
- CEL (carboxyl ester lipase)
- CES1 (carboxylesterase 1)
- CETP (cholesteryl ester transfer protein)
- CPT1A (carnitine palmitoyltransferase 1A)
- CPT1B (carnitine palmitoyltransferase 1B)
- CPT2 (carnitine palmitoyltransferase 2)
- DGAT1 (diacylglycerol O-acyltransferase 1)
- DGAT2 (diacylglycerol O-acyltransferase 2)
- LIPA (lipase A, lysosomal acid type)
- LIPC (lipase C, hepatic type)
- LIPE (lipase E, hormone sensitive type)
- LIPF (lipase F, gastric type)
- LIPG (lipase G, endothelial type)
- LPL (lipoprotein lipase)
- MGLL (monoglyceride lipase)
- MOGAT1 (monoacylglycerol O-acyltransferase 1)
- MOGAT2 (monoacylglycerol O-acyltransferase 2)
- MOGAT3 (monoacylglycerol O-acyltransferase 3)
- MTTP (microsomal triglyceride transfer protein)
- P4HB (prolyl 4-hydroxylase subunit beta)
- PLB1 (phospholipase B1)
- PNLIP (pancreatic lipase)
- PNLIPRP1 (pancreatic lipase related protein 1)
- PNLIPRP2 (pancreatic lipase related protein 2 (gene/pseudogene))
- PNPLA3 (patatin like domain 3, 1-acylglycerol-3-phosphate O-acyltransferase)
- PNPLA4 (patatin like domain 4, phospholipase and triacylglycerol lipase)
- SLC27A1 (solute carrier family 27 member 1)
